PD230645
Homo sapiens, Probes & Drugs

Targets (7):
- FBXO3 (F-box protein 3): biochemical pActivity 5.1
- HTT (huntingtin): biochemical pActivity 4.45
- KMT2A (lysine methyltransferase 2A): biochemical pActivity 5.28
- MAPT (microtubule associated protein tau): biochemical pActivity 4.7
- MEN1 (menin 1): biochemical pActivity 5.28
- PLEC (plectin): biochemical pActivity 4.95
- POLB (DNA polymerase beta): biochemical pActivity 5.55
